Transcription factor: ZNF117 (zinc finger protein 117)
Species: Homo sapiens
Database: ChEA3 tissue library, muscle
Content: genes co-expressed with the factor in samples of this tissue

Co-expressed genes (300):
ERV3-1, NOX4, STX7, GXYLT2, SNX30, AKT3, EVI5, RBMS2, SESTD1, ZNF841, FER, UGGT2, SLC33A1, HACD2, BTBD19, RAB2B, ART4, KIF3A, SYT12, TRAF5, NRG1, NHS, POLI, IL1RAP, NPR3,
LPCAT2, B4GALT4, MEGF6, ZNF528, SECISBP2L, SPOCK1, RPGRIP1L, DNAJC22, TBC1D9, ZMYM6, EDIL3, MEX3B, PLA2R1, FBXL2, GNAQ, SH3PXD2A, KLF7, MON2, SLC30A4, INHBA, GSDMB, PFN1P2, PAWR, ZNF432, KATNBL1,
RAB11FIP1, CEP126, PEAK1, ACER3, ZNF621, KRABD5, TTC14, RPL23AP82, PCSK6, ATF6, SRGAP2C, NPHP3, CALHM5, ABCA9, MINDY2, ZNF559, PIK3C2A, RP11-632K20.7, PTPRJ, ATP10D, SLC35A5, TTC3, TRNT1, DNAJB14, GLG1,
POFUT3, CLDN18, SH3YL1, APBB2, ATP13A3, ZNF83, EML4, CACNG8, ZNF677, ANKRD42, NIPA1, GFPT1, FAM177A1, CTC-327F10.1, SYT15, NCOA7, PLSCR4, FNDC3B, SPICE1, ATM, IGF1, ZBTB8A, SRGAP2B, CFAP44, EEF1AKMT3,
SPATS2, BBIP1, RSPH3, TMEM67, COL16A1, DNAL1, HMCN1, BMPR2, S100PBP, GCC2, GPR135, ZFP82, CMAHP, PLXDC2, USP6NL, THBS2, COMP, DMTF1, ZNF708, ZNF439, ZNF626, MAML2, GOLGB1, CPD, BACE2,
TRIQK, HPS5, PCDHGA3, FKBP14, VPS13B, OSCAR, HIVEP1, AGFG1, ABCA1, PHLPP2, MOSPD2, DNAJC10, HSPG2, WWC2, NBPF12, SEC23IP, DOCK7, DYNC1LI2, SEL1L, ZNF587, AFAP1, DRC9, MAP3K13, LAMP3, OGA,
RAB22A, RRN3P1, LCA5, PARP11, CCDC191, DNAJC3, PGM3, PPIP5K2, SCAF11, ITGA11, SYTL4, RAP1B, DPY19L3, SLC35D4, ARHGEF10, ARID4B, CD200, SBF2, MXRA5, NF1, SREK1, VPS41, DGKE, PDE8A, CDKN2B,
NOTCH2NLA, NBPF9, RSPRY1, BMP6, ZNF667, PGAP1, ZNF616, SRPK2, CC2D2A, ZNF789, COL8A2, ITGAV, KCNK6, FOXP1, PAN3, CAMK1D, CREB3L2, TYW5, SSR1, ZKSCAN1, SEC24A, ZNF486, TMEM68, CD244, RP11-382A20.3,
ALDH1L2, PRICKLE2, FAM151B, NALCN, TTC3P1, SLC9A7P1, ZNF470, NFAT5, OR5P2, WRN, RALGAPB, COBLL1, SIPA1L1, TMEM260, EP400P1, SYNRG, TMOD3, NUCB2, PLEKHA3, ZNF224, GATAD1, KIAA0753, FBXL20, TMED8, WIPF2,
AKAP11, CREB1, CEP290, FBXO22, RSF1, SHTN1, ARPC5, TMC3, PTBP3, FRMD4A, TSKU, SLC41A2, STAM2, SNTB2, STK4, B4GALT1, FHIP2A, SLC35A3, TMEM138, SEC24D, TCP11L1, RABL2B, ZNF430, ANKIB1, TMEM106A,
BNIP3L, EDEM1, WDR41, RUFY2, CPXM2, RASA2, PLPP5, RP11-705C15.2, ZNF260, TMEM168, PTPN2, MARCHF1, ZNF326, MAMDC2, SPTLC2, CCDC170, IFT88, TRPM7, MAP4K5, FGF14, STXBP4, ANKRD44, SKIL, UTRN, TRIM4,
ZNF8, PRRC1, ALPK1, TMEM87B, LEP, C2orf66, LGALS8, RIMKLB, PRR14L, NPAT, ZNF880, PIK3C3, CBLB, ZFC3H1, SLC11A2, CCL28, DPYSL2, CBX3P7, ATP7A, CDC42BPA, CEP41, UBE2E2, RNF217, MFAP5, AFF4
